Organism: Rattus norvegicus
Source: miEAA, Cellular miRNAome Highly expressed mature

microRNAs (9):
rno-let-7b-5p, rno-let-7c-5p, rno-miR-100-5p, rno-miR-10b-5p, rno-miR-181a-5p, rno-miR-21-5p, rno-miR-22-3p, rno-miR-222-3p, rno-miR-92a-3p

microRNA set: Highly expressed in Fibroblast breast
